Organism: Rattus norvegicus
Source: Alliance of Genome Resources disease annotations
Evidence codes: IEA electronic annotation

Associated genes (1):
- Vps41 (VPS41 subunit of HOPS complex): implicated via orthology, IEA based on VPS41 (Hsa)

Disease: autosomal recessive spinocerebellar ataxia 29
An autosomal recessive cerebellar ataxia characterized by delayed motor development in early infancy followed by difficulty walking due to an ataxic gait or inability to walk, hypotonia, and variably impaired intellectual development that has material basis in homozygous or compound heterozygous mutation in the VPS41 gene on chromosome 7p14.
Identifier: DOID:0070410
Synonyms: Barakat-van Ham-Kaya syndrome; BAVAHAKA; NEDHCA; neurodevelopmental disorder with hypotonia and cerebellar ataxia; SCAR29
Parent terms: is a autosomal recessive cerebellar ataxia
